# prostaglandin J receptor activity

Organism: Sus scrofa
Source: Gene Ontology annotations
Aspect: molecular function
Evidence codes: IEA electronic annotation

Combining with prostaglandin J (PGJ(2)), a metabolite of prostaglandin D (PGD(2)) to initiate a change in cell activity.

Genes annotated directly (1):
- PTGDR2 (prostaglandin D2 receptor 2): enables, IEA

Identifier: GO:0001785
Synonyms: PGJ(2) receptor activity
Parent terms: is a prostaglandin receptor activity
